Organism: Candida albicans SC5314
Source: Gene Ontology annotations
Aspect: biological process
Evidence codes: IBA biological aspect of ancestor

Genes annotated directly (2):
- BFA1 (Bfa1p): involved in, IBA
- KAR9 (Kar9p): involved in, IBA

GO term: mitotic spindle orientation checkpoint signaling
A signaling process that monitors and signals errors in the placement or orientation of the spindle in the cell. This delays the completion of anaphase until errors are corrected.
Identifier: GO:0031578
Synonyms: mitotic cell cycle spindle orientation checkpoint; mitotic spindle orientation checkpoint; signal transduction involved in mitotic cell cycle spindle orientation checkpoint; SOC; spindle position checkpoint; SPOC
Parent terms: is a negative regulation of exit from mitosis; is a mitotic spindle checkpoint signaling
